Organism: Homo sapiens
Source: ChEA3 tissue library, lung
Content: genes co-expressed with the factor in samples of this tissue

Co-expressed genes (300):
MCM2, SSRP1, SERBP1, ATAD3A, FOXM1, CDC25A, LARP1, MAST2, NT5DC2, SPINDOC, KIF2C, NONO, CBX1, KDM1A, U2AF2, MAZ, SENP3, LMNB2, EIF4H, EIF4G1, MCM7, HNRNPL, IRAK1, GPRIN1, CKAP5,
EIF3B, KHSRP, TRIM28, NDC1, NSD2, CHAF1A, TUBB, PSMD2, CDCA5, CIZ1, CARM1, RABL6, PLCB3, NACC1, KIF4A, NCAPD3, SMPD4, CCT3, NCAPD2, MYBL2, MCM4, YWHAG, PTBP1, ZFP91, HIRA,
RPS6KA4, LRRC59, HDGF, TFDP1, RECQL4, TMEM201, NUCLEOLIN, XPO5, ZNF768, CDC20, SYNCRIP, RRP1B, TPX2, HNRNPUL1, IPO5, TCOF1, MTA2, CAPRIN1, TCF3, TOPBP1, NUP205, CENPB, PRRC2A, PPM1G, RAC3,
LMNB1, ZMYND19, PABPC4, RP11-381E24.1, NCAPG, INCENP, PES1, PRPF19, EIF5A, PLK1, ILF3, CDKN2A, AHCY, PTPN11, SMARCD1, INTS1, UBQLN4, TTLL12, PRC1, NUP188, DLAT, PPP1R14B, BAG6, MDC1, ZBTB12,
HCFC1, EIF3C, FEN1, ZWINT, HPDL, CLUH, BAZ1B, BUB1B, STK25, RPLP0, KIF20A, SAMD1, ENTR1, ZNF598, CTD-2318O12.1, RPUSD1, ANKRD13B, RPL6, TAF4, RCC2, RNF40, E2F1, DBNDD1, LRRC20, UCK2,
ERCC2, PELP1, PLK4, SPAG5, DHX9, TARS1, UBTF, DLST, SCRIB, RUMY2, WIZ, ALYREF, SMC1A, KHDRBS1, KPNB1, HNRNPUL2-BSCL2, FBXL19, ARHGAP11A, BOP1, TCFL5, LLGL1, SCAF1, LRRC42, YWHAE, FAM168B,
MEN1, REPIN1, RBM10, GTSE1, ESPL1, CSE1L, DEPDC1, LSM14B, RACGAP1, SCRN1, NOLC1, CHD4, STIP1, MRGBP, TYMS, TSR1, KIFC1, SLC2A4RG, TTK, RRM1, FOXK2, SLC25A10, CCT5, PIK3R2, CNOT3,
CCT7, DPH2, DHFR, NELFB, POLD1, SART1, SAE1, NOC2L, SMC2, HMMR, ABCF2, HNRNPM, TMPO, HNRNPAB, PRR11, CCNA2, SLC25A22, FKBP4, KMT5A, CAD, CDT1, RP11-22B23.2, KIF15, CTB-50L17.10, HCN3,
OLA1, PFN2, ORC1, CCT2, RFWD3, KIF18B, VARS1, GCN1, TIMELESS, KLF16, UBA1, RAD23B, FANCI, SRRT, CDC7, TOMM40, CDC45, DNMT1, DVL1, DNAAF5, FGD1, ZC3H18, POFUT1, GANAB, HNRNPA0,
ZNF512B, PAICS, ZNF787, GAS2L3, DHX33, CEP55, ZNF777, NOP14, FBL, KDM4A, FH, CCT8, LRFN4, SUPT16H, UHRF1, SMARCB1, CHERP, PRR22, SHMT2, DDX54, DTL, JPT2, NUF2, TRAF7, UBE2Q1,
SGTA, SCML2, SNRNP200, NEMP1, ATXN2L, POC1A, GATAD2A, PDAP1, PARP1, KIF11, STRN4, NCAPH, SET, TEDC2, FMC1-LUC7L2, WASF1, HTATSF1, HMGA1, CDK1, RBBP7, HDAC2, FSCN1, HSPD1, RAB35, GNB1,
MKI67, LETM1, SZRD1, AP3D1, HOXA10, USP5, EPRS1, TPD52L2, EEF2, PHGDH, JADE3, CAMSAP1, SLC7A1, EEF1G, PPP1CC, RAVER1, ASF1B, SOX12, SAPCD2, ATP5F1B, NASP, DDX1, PRPF8, HSPA9, YKT6

Transcription factor: YBX1 (Y-box binding protein 1)
